A1CF (Homo sapiens): relations recorded in MSigDB transcription factor motif sets

A1CF has its expression controlled by FOXF2; HNF1A; HOXA4; LEF1; NFIL3; NR2F2; PAX2; PAX4; PITX2; PPARA; RORA; VDR.